Organism: Homo sapiens
Source: Human Phenotype Ontology gene annotations

Genes with this phenotype in their diseases (7):
- CRB2 (crumbs cell polarity complex component 2): ventriculomegaly-cystic kidney disease (OMIM:219730, 1/6)
- HNRNPK (heterogeneous nuclear ribonucleoprotein K): Au-Kline syndrome (OMIM:616580, 1/2)
- LARS2 (leucyl-tRNA synthetase 2, mitochondrial): hydrops-lactic acidosis-sideroblastic anemia-multisystemic failure syndrome (OMIM:617021, 1/1)
- MDFIC (MyoD family inhibitor domain containing): lymphatic malformation 12 (OMIM:620014, 2/5)
- NEXN (nexilin F-actin binding protein): autosomal recessive dilated cardiomyopathy 2M (OMIM:621261, 2/2)
- RHD (Rh blood group D antigen): Rh isoimmunization (OMIM:619462)
- TRA2B (transformer 2 beta homolog): Ramond-Elliott neurodevelopmental syndrome (OMIM:621421, 1/1)

Genes in whose patients this phenotype was looked for and not seen (2):
- THOC2 (THO complex subunit 2): arthrogryposis multiplex congenita-7, X-linked (OMIM:301127, 0/1)
- THSD1 (thrombospondin type 1 domain containing 1): lymphatic malformation 13 (OMIM:620244, 0/5)

Phenotype: Fetal pericardial effusion
An abnormal accumulation of fluid in which the heart is partially or completely surrounded by fluid that is seen in all views and the thickness of the fluid as observed by prenatal ultrasound is above age-dependent norms.
Identifier: HP:0025671
Parent terms: is a Abnormal fetal cardiovascular morphology
